oxidoreductase activity, acting on peroxide as acceptor
Xenopus laevis, Gene Ontology annotations

Catalysis of an oxidation-reduction (redox) reaction in which the peroxide group acts as a hydrogen or electron acceptor.

Identifier: GO:0016684
Parent terms: is a oxidoreductase activity
Child terms with annotated genes: peroxidase activity (35)
Aspect: molecular function
Evidence codes: IEA electronic annotation

Genes annotated directly (2):
- pxdn.L (peroxidasin L homeolog): enables, IEA
- pxdn.S (peroxidasin S homeolog): enables, IEA

Further genes annotated to more specific terms (33):
gpx4.S, prdx2.L, gpx4.L, gstk1.S, prdx3.S, prdx4.S, prdx6.L, cat.L, epx.L, prdx5.L, ptgs2.L, prdx5.S, cat.3.S, prdx6.S, mpo.S, prdx1.S, mpo.L, gpx8.S, gstk1.L, prdx3.L, cat.3.L, prdx4.L, gpx3.L, gpx7.S, ptgs1.S,
gpx7.L, gpx3.S, cat.2.S, prdx1.L, gpx8.L, gpx1.L, ptgs2.S, cat.2.L
